Organism: Homo sapiens
Source: DSigDB
Evidence: text mining of abstracts

Genes named with it (4):
- AFP (alpha fetoprotein): PMID 20056355, 22440743, 21507775, 23531737, 22069121, 19766639
- ALB (albumin): PMID 22363944, 23782387, 20423237, 20441235, 20688531, 21833803
- CYREN (cell cycle regulator of NHEJ): PMID 23450396, 20550679, 23751823, 21428037, 24750967
- SST (somatostatin): PMID 20869877, 22918775, 22889932, 21278561, 24106690, 20168290

Compound: Yttrium-90
